microRNA set: Cardiovascular
Species: Rattus norvegicus
Database: miEAA, TransmiR Tissues precursor

microRNAs (11):
- rno-let-7e
- rno-let-7i
- rno-mir-125a
- rno-mir-186
- rno-mir-208b
- rno-mir-21
- rno-mir-3084a-1
- rno-mir-3569
- rno-mir-6215
- rno-mir-632
- rno-mir-99b
